Compound: Deacetylchitin
Species: Homo sapiens
Database: DSigDB
Evidence: text mining of abstracts

Genes named with it (143):
- S100A1 (S100 calcium binding protein A1): PMID 22792110, 23066197, 23454518, 20961263, 22591196, 21159502
- SOX9 (SRY-box transcription factor 9): PMID 24691466, 22484373, 19954841, 22733694, 21546080, 24918443
- ASRGL1 (asparaginase and isoaspartyl peptidase 1): PMID 23192383, 21905214, 24140042, 23591473, 24664672, 24656353
- TP53 (tumor protein p53): PMID 21864596, 21864596, 24527488, 24024568, 24997481, 22172708
- FLT4 (fms related receptor tyrosine kinase 4): PMID 21604366, 20471413, 24751005, 20821381, 23902162, 24749404
- AKR1B1 (aldo-keto reductase family 1 member B): PMID 20398691, 20007014, 23622540, 23811480, 24099638, 20861284
- IL10 (interleukin 10): PMID 21935953, 22666171, 22828991, 22076555, 22076555, 24632085
- IL6 (interleukin 6): PMID 24733088, 20637814, 23882756, 24634942, 20191310, 20370329
- GFAP (glial fibrillary acidic protein): PMID 24789753, 22327282, 24397537, 24075410, 22922106, 24719852
- P4HB (prolyl 4-hydroxylase subunit beta): PMID 21725813, 21485838, 21761276, 20088681, 23286884, 23360241
- POTEF (POTE ankyrin domain family member F): PMID 21902611, 22733685, 23103155, 21038350, 23608635, 21381191
- IL2 (interleukin 2): PMID 22260167, 22260167, 19514859, 19514859, 24697171, 24325456
- BDNF-AS (BDNF antisense RNA): PMID 21879386, 19536828, 19536828, 21360710, 21360710, 19591237
- VWF (von Willebrand factor): PMID 21996531, 21083419, 20586613, 24262950, 21171714
- ACKR5 (atypical chemokine receptor 5): PMID 24020822, 24020822, 20522834, 20522834, 20851137, 24055691
- CCL3 (C-C motif chemokine ligand 3): PMID 24342050, 20155948, 22342466, 24880680, 20229007
- DDR2 (discoidin domain receptor tyrosine kinase 2): PMID 22543505, 25084665, 24590203, 23973987, 20004260, 23307647
- CDT1 (chromatin licensing and DNA replication factor 1): PMID 21138243, 24768047, 20188412, 21561400, 21561400, 22619530
- LCT (lactase): PMID 23743822, 20180684, 25028651, 19288068, 21882065
- ROCK1 (Rho associated coiled-coil containing protein kinase 1): PMID 22987069, 21770867, 20116844, 23554098, 21441516, 21762982
- PRSS3 (serine protease 3): PMID 19538029, 22281422, 24211332, 24040333, 21882065, 22457260
- DNER (delta/notch like EGF repeat containing): PMID 24945900, 22197561, 22281115, 23270947, 24461837, 20471415
- TTR (transthyretin): PMID 22009568, 20813176, 21215349, 20088700, 24904216, 24913886
- MMP3 (matrix metallopeptidase 3): PMID 23520014, 22127700, 22127700, 23399183, 21774981
- DECR1 (2,4-dienoyl-CoA reductase 1): PMID 21071853, 22386817, 20955078, 23303212, 24088017
- PRDX2 (peroxiredoxin 2): PMID 23987397, 20951469, 23278377, 23861071, 22962720
- CLDN4 (claudin 4): PMID 21641031, 21641031, 23103155, 23608635, 22681978
- TAOK1 (TAO kinase 1): PMID 23059190, 24274545, 24510807, 24155943, 24336934
- NFKB2 (nuclear factor kappa B subunit 2): PMID 19929981, 20934748, 22475725, 20136430, 24734514
- OPTN (optineurin): PMID 23126571, 22942643, 20079826, 21310270, 23964697, 23964697
- CSPG4 (chondroitin sulfate proteoglycan 4): PMID 21310105, 22332531, 19772454, 23479760, 20826911, 22529045
- GCG (glucagon): PMID 23747732, 22085632, 22085632, 23611362, 23611362, 22439875
- MSC (musculin): PMID 22056686, 24387160, 21194334, 20422682, 21752807, 19641289
- LCN1 (lipocalin 1): PMID 20040388, 23880639, 23880639, 24331981, 22255032, 21845748
- TNF (tumor necrosis factor): PMID 21606589, 22947068, 21060147, 24730246, 23020526, 23882756
- ALB (albumin): PMID 21936063, 21839052, 23117533, 24875008, 20726671, 22385848
- PSMA7 (proteasome 20S subunit alpha 7): PMID 24486421, 25063155, 21218764, 22964036, 21549358, 21294965
- GCSH (glycine cleavage system protein H): PMID 20829020, 23833763, 24913886, 24211998, 22174606, 24776663
- NDUFA5 (NADH:ubiquinone oxidoreductase subunit A5): PMID 22365688, 20007014, 21594262, 23622540, 23811480, 20367614
- NGF (nerve growth factor): PMID 25002265, 21672441, 20579725, 22398406, 23586915, 22167147
- SLC7A1 (solute carrier family 7 member 1): PMID 23687952, 23544538, 20362437, 23316810, 23365007, 24315948
- PPARG (peroxisome proliferator activated receptor gamma): PMID 19963026, 20598366, 22190418, 21071076, 21130820, 22562065
- TJP1 (tight junction protein 1): PMID 22938763, 23583645, 22078926, 20727955, 24531150, 22192540
- CYCS (cytochrome c, somatic): PMID 22690823, 22013584, 23077553, 22465598, 24103307, 24472507
- NELFCD (negative elongation factor complex member C/D): PMID 19939464, 24070571, 22841882, 24574270, 24325456, 20600405
- MMRN1 (multimerin 1): PMID 22097303, 24822210, 25063144, 23894564, 21308991, 21630436
- SLC25A20 (solute carrier family 25 member 20): PMID 20614774, 19941890, 21777934, 23237208, 20698268, 20022104
- CD44 (CD44 molecule (IN blood group)): PMID 23615561, 20795701, 22858046, 23441859, 22554108, 21851104
- CASP3 (caspase 3): PMID 22515092, 22449930, 23059190, 21280584, 22172708, 19844776
- FN1 (fibronectin 1): PMID 23635535, 23117145, 19827113, 23169604, 20049746, 21356293
- BCL2 (BCL2 apoptosis regulator): PMID 23291045, 23271435, 23059190, 22469656, 23077553, 22922024
- ETFB (electron transfer flavoprotein subunit beta): PMID 24274523, 22032302, 20137902, 23562632, 21644518, 20815399
- INS (insulin): PMID 22449932, 20116843, 20149435, 22243802, 22221459, 22405987
- CEACAM1 (CEA cell adhesion molecule 1): PMID 24191736, 20033925, 20925083, 21905214, 24147762, 23841083
- ATP8A2 (ATPase phospholipid transporting 8A2): PMID 20362652, 22760418, 20936790, 20971176, 24467652, 24213809
- ELF3 (E74 like ETS transcription factor 3): PMID 24222663, 23281282, 24818887, 24880680, 24472507
- MPO (myeloperoxidase): PMID 22932934, 23544538, 24751069, 24754894, 24205509, 24892561
- MUC5AC (mucin 5AC, oligomeric mucus/gel-forming): PMID 20634070, 21981120, 23850814, 24291123, 24792977, 20414758
- HBA1 (hemoglobin subunit alpha 1): PMID 22321889, 23585380, 22490534, 21071076, 20004260, 24632085
- VEGFA (vascular endothelial growth factor A): PMID 20575564, 21720505, 22217324, 22321889, 22507482, 21284259
- PHETA1 (PH domain containing endocytic trafficking adaptor 1): PMID 20116998, 22985256, 22159572, 24062133, 23688670, 19921835
- BTF3P11 (basic transcription factor 3 pseudogene 11): PMID 21205994, 22568335, 22541354, 22835642, 22728916
- ARTN (artemin): PMID 20022104, 23647249, 21954128, 21954128, 20346501
- FGF13 (fibroblast growth factor 13): PMID 20371303, 22029397, 20033834, 22367822, 24825478, 19291690
- CD53 (CD53 molecule): PMID 24750944, 23564567, 23092172, 20801205, 22339323
- TLR4 (toll like receptor 4): PMID 22829921, 25090447, 24007779, 24007779, 24368179, 21329777
- CDH2 (cadherin 2): PMID 22217805, 24743733, 23562051, 22078926, 22985995
- CFB (complement factor B): PMID 23999017, 20851417, 23215631, 24957178, 23534232, 24507362
- LEP (leptin): PMID 22400987, 23342013, 22494277, 20397731, 24479662
- SDC1 (syndecan 1): PMID 20122724, 23893700, 23542018, 23351403, 20564024
- IRF6 (interferon regulatory factor 6): PMID 23218372, 24574270, 23911447, 25073569, 24274545, 23783404
- LYZ (lysozyme): PMID 23306549, 23675980, 24661890, 19967777, 20645799, 21171563
- GTF2A1L (general transcription factor IIA subunit 1 like): PMID 22537110, 21639130, 22227531, 22285680, 19929854, 22621383
- ZNF143 (zinc finger protein 143): PMID 22042464, 22707301, 19756963, 22615261, 24768970, 20085315
- ICAM1 (intercellular adhesion molecule 1): PMID 22375937, 24197516, 24197516, 22265788, 21171714, 24336934
- CYLD (CYLD lysine 63 deubiquitinase): PMID 20864162, 20532319, 21679960, 24273120, 22487227, 22148436
- BMP6 (bone morphogenetic protein 6): PMID 22612554, 23077084, 19821811, 22746668, 22746668, 23554098
- USO1 (USO1 vesicle transport factor): PMID 23904038, 22800728, 23042152, 23044109, 24750748, 22406092
- GJA1 (gap junction protein alpha 1): PMID 24433519, 21770867, 21770867, 22991229, 22991229
- TYR (tyrosinase): PMID 21374563, 24727498, 23817588, 20496867, 24638208, 23113670
- BMP7 (bone morphogenetic protein 7): PMID 23293519, 24452855, 23002411, 23554098, 23937279
- HBB (hemoglobin subunit beta): PMID 24266225, 20188928, 20420617, 20926275, 22809593, 23601277
- NOC2L (NOC2 like nucleolar associated transcriptional repressor): PMID 23882762, 21344891, 22321383, 21506550, 23873020, 24531912
- PCNA (proliferating cell nuclear antigen): PMID 20565787, 23452122, 20565783, 24345796, 21699895, 22361096
- TMED2 (transmembrane p24 trafficking protein 2): PMID 19859973, 20117763, 20166229, 24556119, 23808639
- SPARC (secreted protein acidic and cysteine rich): PMID 23022346, 22011046, 20116844, 20728723, 23880267
- CSH1 (chorionic somatomammotropin hormone 1): PMID 24326036, 19921835, 22980809, 24463147, 22474472
- IL4 (interleukin 4): PMID 21105165, 21935953, 24357345, 22076555, 22076555, 22947139
- NHS (NHS actin remodeling regulator): PMID 24413402, 21953828, 20873757, 24950310, 23227122
- CYREN (cell cycle regulator of NHEJ): PMID 22042253, 22919051, 23709005, 22944439, 24691466, 23481176
- TBX1 (T-box transcription factor 1): PMID 24182685, 21742318, 23121960, 25037427, 24507297, 24768973
- F8 (coagulation factor VIII): PMID 24398913, 20961391, 24183808, 20079459, 21804456, 21563843
- PLAU (plasminogen activator, urokinase): PMID 22683455, 22683455, 23728739, 24682906, 25061293
- ROS1 (ROS proto-oncogene 1, receptor tyrosine kinase): PMID 19926245, 23344186, 22885792, 20951469, 24333593, 21280584
- LDHA (lactate dehydrogenase A): PMID 23118539, 23981870, 24507337, 24614577, 24231089, 20933073
- TRAPPC9 (trafficking protein particle complex subunit 9): PMID 22139537, 22609591, 23544560, 20112276, 20033834, 20172698
- IFNG (interferon gamma): PMID 21186522, 23489083, 20727926, 24325456, 19591237, 19591237
- CXCL12 (C-X-C motif chemokine ligand 12): PMID 22200609, 22200609, 22492017, 24059347, 23193174, 22265788
- CD4 (CD4 molecule): PMID 22607555, 20117763, 20346208, 23228812, 23170900, 24305086
- LNPEP (leucyl and cystinyl aminopeptidase): PMID 24309514, 19908128, 22331632, 21321623, 20186669
- RASGRF1 (Ras protein specific guanine nucleotide releasing factor 1): PMID 21604493, 22042676, 20726671, 24634942, 23916885, 21526984
- CXXC1 (CXXC finger protein 1): PMID 23956214, 24147762, 19908128, 19908128, 23091383, 23091383
- DDX53 (DEAD-box helicase 53): PMID 24177494, 23447042, 21733408, 21185340, 20801624, 23645528
- GLI2 (GLI family zinc finger 2): PMID 23085488, 21105165, 22705573, 22190381, 22847892, 20152870
- EGFR (epidermal growth factor receptor): PMID 24939618, 20957167, 21976973, 24711698, 23499109, 24950310
- SLC25A16 (solute carrier family 25 member 16): PMID 22245573, 19967777, 22607186, 21985867, 22292965, 22521711
- STT3A (STT3 oligosaccharyltransferase complex catalytic subunit A): PMID 20096725, 20093155, 21823926, 23511054, 20971176, 20429846
- ACHE (acetylcholinesterase (Yt blood group)): PMID 21842444, 22932810, 20404399, 20617372, 22829062, 24836212
- KRT10 (keratin 10): PMID 20309616, 20454872, 23467080, 23537464, 24312765, 23301560
- PLXNA3 (plexin A3): PMID 24291123, 23434661, 24999928, 20345284, 22215320, 20372021
- ESR2 (estrogen receptor 2): PMID 19891730, 20384682, 20873227, 23350238, 22046800
- CHIT1 (chitinase 1): PMID 23387859, 21218766, 22135777, 21803561, 23787095, 23565645
- TWNK (twinkle mtDNA helicase): PMID 24507374, 24160558, 24016855, 23906751, 24697170, 22229633
- POLD4 (DNA polymerase delta 4, accessory subunit): PMID 22469656, 21059391, 23611362, 20397731, 22230222
- CEACAM3 (CEA cell adhesion molecule 3): PMID 19446653, 22051546, 22405294, 22439678, 24953843, 24413402
- NR4A3 (nuclear receptor subfamily 4 group A member 3): PMID 20394962, 20540558, 21824768, 20674156, 24815406, 23808639
- MAPK3 (mitogen-activated protein kinase 3): PMID 23562051, 23452122, 19929981, 21699895, 22623214, 21167818
- CSN2 (casein beta): PMID 24001841, 21535694, 21888536, 24982685, 24028849
- NONO (non-POU domain containing octamer binding): PMID 24687021, 21862582, 23697336, 24829412, 22777876
- AWAT2 (acyl-CoA wax alcohol acyltransferase 2): PMID 22569736, 23902162, 19815100, 22245318, 19698048, 22125268
- MID1 (midline 1): PMID 21091340, 21884830, 23571151, 25063148, 20170955, 22333987
- IGFBP1 (insulin like growth factor binding protein 1): PMID 25049731, 19756963, 21223773, 23827571, 22293583, 22293583
- DSC2 (desmocollin 2): PMID 23194553, 20422991, 22436084, 23238052, 25037427, 24507297
- HSD17B1 (hydroxysteroid 17-beta dehydrogenase 1): PMID 22238509, 23986450, 23986450, 23986450, 20586613
- MMP9 (matrix metallopeptidase 9): PMID 24730246, 22125268, 22125268, 24121197, 20811674
- EGF (epidermal growth factor): PMID 20101442, 20210443, 21486392, 23044356, 23627815, 24730246
- LTF (lactotransferrin): PMID 22288200, 24325576, 21688808, 20345284, 22678620, 23891653
- CSF2 (colony stimulating factor 2): PMID 20001275, 22303054, 22303054, 22190418, 22123539, 22123539
- BMP2 (bone morphogenetic protein 2): PMID 21830854, 22040682, 21443590, 24504411, 22333987, 23810547
- ATP1B1 (ATPase Na+/K+ transporting subunit beta 1): PMID 23572807, 24261922, 24590893, 24531150, 21440934, 24521085
- MMP2 (matrix metallopeptidase 2): PMID 24231999, 21547672, 23193174, 21526984, 21762982, 22125268
- DSG3 (desmoglein 3): PMID 19957357, 23262448, 22189074, 21761710, 22738824, 23066206
- RHO (rhodopsin): PMID 23623991, 22977298, 23833516, 24203490, 22642143, 23109832
- PDIA2 (protein disulfide isomerase family A member 2): PMID 21544723, 21945740, 22681125, 22788695, 23952497
- HPD (4-hydroxyphenylpyruvate dioxygenase): PMID 20390130, 22903626, 21307593, 22356166, 22367086, 23353812
- PYCARD (PYD and CARD domain containing): PMID 22566407, 23535234, 22153870, 22746668, 24331712, 20979455
- F3 (coagulation factor III, tissue factor): PMID 19913612, 23324433, 24525050, 19958824, 21548841, 20537251
- IL27 (interleukin 27): PMID 21179941, 22375937, 21945255, 22118820, 24055691, 24055691
- KRT6B (keratin 6B): PMID 24345235, 21547455, 23006557, 23500056, 23282408
- TIMM8A (translocase of inner mitochondrial membrane 8A): PMID 23169604, 22301001, 22406092, 21351375, 25037354, 22968597
- RUNX2 (RUNX family transcription factor 2): PMID 24750733, 23135904, 23092172, 21247339, 25063148, 20116844
- CD86 (CD86 molecule): PMID 21780831, 19932723, 22828991, 23347894, 22705044, 24738485
- F9 (coagulation factor IX): PMID 24914451, 21942869, 24679056, 20878922, 19880175, 20565787
